Organism: Homo sapiens
Source: Enrichr library Pfam InterPro Domains
Set type: genes whose proteins contain a domain or belong to a family
Resource: ftp://ftp.ebi.ac.uk/pub/databases/interpro/

Genes (26):
- C6 (complement C6)
- CFI (complement factor I)
- FSTL1 (follistatin like 1)
- FSTL3 (follistatin like 3)
- HTRA1 (HtrA serine peptidase 1)
- HTRA3 (HtrA serine peptidase 3)
- HTRA4 (HtrA serine peptidase 4)
- IGFBP7 (insulin like growth factor binding protein 7)
- IPR011497
- KAZALD1 (Kazal type serine peptidase inhibitor domain 1)
- RECK (reversion inducing cysteine rich protein with kazal motifs)
- SLCO1A2 (solute carrier organic anion transporter family member 1A2)
- SLCO1B1 (solute carrier organic anion transporter family member 1B1)
- SLCO1B3 (solute carrier organic anion transporter family member 1B3)
- SLCO1C1 (solute carrier organic anion transporter family member 1C1)
- SLCO3A1 (solute carrier organic anion transporter family member 3A1)
- SLCO4A1 (solute carrier organic anion transporter family member 4A1)
- SLCO4C1 (solute carrier organic anion transporter family member 4C1)
- SLCO5A1 (solute carrier organic anion transporter family member 5A1)
- SLCO6A1 (solute carrier organic anion transporter family member 6A1)
- SMOC2 (SPARC related modular calcium binding 2)
- SPOCK1 (SPARC (osteonectin), cwcv and kazal like domains proteoglycan 1)
- SPOCK2 (SPARC (osteonectin), cwcv and kazal like domains proteoglycan 2)
- SPOCK3 (SPARC (osteonectin), cwcv and kazal like domains proteoglycan 3)
- WFIKKN1 (WAP, follistatin/kazal, immunoglobulin, kunitz and netrin domain containing 1)
- WFIKKN2 (WAP, follistatin/kazal, immunoglobulin, kunitz and netrin domain containing 2)

Gene list: Prot Inh Kazal 2
